GO term: muscle organ development
Species: Gallus gallus
Database: Gene Ontology annotations
Description: The process whose specific outcome is the progression of the muscle over time, from its formation to the mature structure. The muscle is an organ consisting of a tissue made up of various elongated cells that are specialized to contract and thus to produce movement and mechanical work.
Identifier: GO:0007517
Parent terms: is a animal organ development; is a muscle structure development
Child terms with annotated genes: branchiomeric skeletal muscle development (1); muscle organ morphogenesis (31); skeletal muscle organ development (42)
Aspect: biological process
Evidence codes: IBA biological aspect of ancestor; IEA electronic annotation; NAS non-traceable author statement

Genes annotated directly (3):
- KY (kyphoscoliosis peptidase): involved in, IBA
- MKX (mohawk homeobox): involved in, IBA
- MYOD1 (myogenic differentiation 1): involved in, NAS PMID:16554187; IEA

Genes annotated directly: involved in, IEA (7):
CHD2, MYF6, FXR1, MYOG, SGCB, MYF5, FHL1

Further genes annotated to more specific terms (65):
- A0A8V0YZ16
- A0A8V0ZUU8
- ACTA1 (actin alpha 1, skeletal muscle)
- ACTN1 (actinin, alpha 1)
- AMBRA1 (autophagy and beclin 1 regulator 1)
- ANKRD1 (ankyrin repeat domain 1)
- BBS5 (Bardet-Biedl syndrome 5)
- BMP10 (bone morphogenetic protein 10)
- BMPR1A (bone morphogenetic protein receptor type 1A)
- BVES (blood vessel epicardial substance)
- CCNT2 (cyclin T2)
- CFLAR (CASP8 and FADD like apoptosis regulator)
- CHRNA1 (cholinergic receptor nicotinic alpha 1 subunit)
- CHRND (cholinergic receptor nicotinic delta subunit)
- CNTNAP1 (contactin associated protein 1)
- DES (desmin)
- DLL1 (delta like canonical Notch ligand 1)
- DLL4 (delta like canonical Notch ligand 4)
- DMD (dystrophin)
- DSP (desmoplakin)
- FOXP2 (forkhead box P2)
- HAND1 (heart and neural crest derivatives expressed 1)
- ISL1 (ISL LIM homeobox 1)
- KLHL40 (kelch like family member 40)
- LARGE1 (LARGE xylosyl- and glucuronyltransferase 1)
- LEMD2 (LEM domain containing 2)
- LMOD3 (leiomodin 3)
- LRP2 (LDL receptor related protein 2)
- MED1 (mediator complex subunit 1)
- MEGF10 (multiple EGF like domains 10)
- MSC (musculin)
- MSTN (myostatin)
- MUSTN1 (musculoskeletal, embryonic nuclear protein 1)
- MYBPC3 (myosin binding protein C3)
- MYH7 (myosin, heavy chain 7, cardiac muscle, beta)
- MYL2 (myosin, light chain 2, regulatory, cardiac, slow)
- MYL3 (myosin, light chain 3, alkali; ventricular, skeletal, slow)
- MYLK (myosin light chain kinase)
- MYLK2 (myosin light chain kinase 2)
- MYLPF (myosin light chain, phosphorylatable, fast skeletal muscle)
- MYORG (myogenesis regulating glycosidase)
- MYORGL (myogenesis regulating glycosidase like)
- MYOZ1 (myozenin 1)
- MYOZ2 (myozenin 2)
- NKX2-5 (NK2 homeobox 5)
- NOG (noggin)
- NOTCH1 (notch 1)
- NRG1 (neuregulin 1)
- PAX7 (paired box 7)
- PKP2 (plakophilin 2)
- POU4F1 (POU class 4 homeobox 1)
- PROX1 (prospero homeobox 1)
- RBPJ (recombination signal binding protein for immunoglobulin kappa J region)
- S1PR1 (sphingosine-1-phosphate receptor 1)
- SELENON (selenoprotein N)
- SIX5 (SIX homeobox 5)
- SVIL (supervillin)
- TBX20 (T-box 20)
- TCAP (titin-cap)
- TCF21 (transcription factor 21)
- TGFB2 (transforming growth factor beta 2)
- TNNT2 (troponin T2, cardiac type)
- VPS54 (VPS54 subunit of GARP complex)
- ZFPM1 (zinc finger protein, FOG family member 1)
- ZFPM2 (zinc finger protein, FOG family member 2)
